cyclic-nucleotide phosphodiesterase activity
Candidozyma auris, Gene Ontology annotations

Catalysis of the reaction: a nucleoside cyclic phosphate + H2O = a nucleoside phosphate.

Identifier: GO:0004112
Parent terms: is a phosphoric diester hydrolase activity
Child terms with annotated genes: 3',5'-cyclic-nucleotide phosphodiesterase activity (4)
Aspect: molecular function
Evidence codes: IEA electronic annotation

Genes annotated directly (2):
- B9J08_005135: enables, IEA
- CJI97_005219: enables, IEA

Further genes annotated to more specific terms (4):
- CJI97_002094
- CJI97_003340
- PDE1 (3',5'-cyclic-nucleotide phosphodiesterase PDE1)
- PDE2 (3',5'-cyclic-nucleotide phosphodiesterase PDE2)
